GO0004438 phosphatidylinositol 3 phosphatase activity
Mus musculus, miEAA, miRWalk GO mature

microRNAs (15):
mmu-let-7b-5p, mmu-miR-15a-5p, mmu-miR-17-5p, mmu-miR-18a-5p, mmu-miR-19b-3p, mmu-miR-205-5p, mmu-miR-20a-5p, mmu-miR-214-3p, mmu-miR-216a-5p, mmu-miR-217-5p, mmu-miR-21a-5p, mmu-miR-26a-5p, mmu-miR-486a-5p, mmu-miR-758-3p, mmu-miR-9-5p
